# GOBP_PUTRESCINE_TRANSPORT

Organism: Homo sapiens
Source: MSigDB 2026.2.Hs, GO biological process

putrescine transport

Members (6):
- SLC22A1 (solute carrier family 22 member 1)
- SLC47A1 (solute carrier family 47 member 1)
- SLC22A2 (solute carrier family 22 member 2)
- ATP13A3 (ATPase 13A3)
- ATP13A4 (ATPase 13A4)
- SLC45A4 (solute carrier family 45 member 4)

Exact source: GO:0015847
